Gene set: MP:0003646 muscle fatigue
Species: Mus musculus
Database: Enrichr library MGI Mammalian Phenotype 2017
Set type: genes associated with a phenotype

Genes (11):
Comp, Dmd, Eif4h, Kcnj11, Mb, Mtmr14, Nos1, Ppargc1a, Scn4a, Slc2a4, Synm
